Organism: Homo sapiens
Source: DSigDB
Evidence: PubChem bioassay activity

Targets (1):
- EHMT2 (euchromatic histone lysine methyltransferase 2): Potency 1.122 uM

Compound: Tbhpbo
